behavioral response to starvation (GO:0042595)
Mus musculus, miEAA, GO Annotations indirect mature

microRNAs (12):
- mmu-miR-34a-5p
- mmu-miR-29b-3p
- mmu-miR-204-5p
- mmu-miR-22-3p
- mmu-miR-146b-5p
- mmu-miR-138-5p
- mmu-miR-7b-5p
- mmu-miR-9-5p
- mmu-miR-200a-3p
- mmu-miR-195a-5p
- mmu-miR-217-5p
- mmu-miR-199a-5p
